transport along microtubule
Macaca mulatta, Gene Ontology annotations

The movement of organelles or other particles from one location in the cell to another along microtubules, driven by motor activity.

Identifier: GO:0010970
Synonyms: establishment of localization by movement along microtubule; movement along microtubule
Parent terms: is a microtubule-based movement; is a cytoskeleton-dependent intracellular transport; is a microtubule-based transport
Child terms with annotated genes: axo-dendritic transport (57); intraciliary transport (38); organelle transport along microtubule (57); protein transport along microtubule (9)
Aspect: biological process
Evidence codes: IBA biological aspect of ancestor; IEA electronic annotation

Genes annotated directly (2):
- DYNC1I1 (dynein cytoplasmic 1 intermediate chain 1): involved in, IBA
- DYNC1I2 (dynein cytoplasmic 1 intermediate chain 2): involved in, IBA

Genes annotated directly: involved in, IEA (4):
- KIF1A (kinesin family member 1A)
- KIF1B (kinesin family member 1B)
- KIF3A (kinesin family member 3A)
- KIFAP3 (kinesin associated protein 3)

Further genes annotated to more specific terms (119):
- LOC114669927 (X-linked retinitis pigmentosa GTPase regulator)
- NEFH (neurofilament heavy chain)
- SSX2IP (SSX family member 2 interacting protein)
- DYNC2H1 (dynein cytoplasmic 2 heavy chain 1)
- IFT27 (intraflagellar transport 27)
- CLIP3 (CAP-Gly domain containing linker protein 3)
- LCA5 (lebercilin LCA5)
- PAFAH1B1 (platelet activating factor acetylhydrolase 1b regulatory subunit 1)
- SUN2 (Sad1 and UNC84 domain containing 2)
- ARRB1 (arrestin beta 1)
- DTNBP1 (dystrobrevin binding protein 1)
- ACTR1B (actin related protein 1B)
- MECP2 (methyl-CpG binding protein 2)
- RAB17 (RAB17, member RAS oncogene family)
- LOC703921 (protein ARMCX6)
- VAMP7 (vesicle associated membrane protein 7)
- SFPQ (splicing factor proline and glutamine rich)
- IFT57 (intraflagellar transport 57)
- MAK (male germ cell associated kinase)
- IFT172 (intraflagellar transport 172)
- ARMC10 (armadillo repeat containing 10)
- IFT74 (intraflagellar transport 74)
- KIF3B (kinesin family member 3B)
- NDE1 (nudE neurodevelopment protein 1)
- ATG16L1 (autophagy related 16 like 1)
- ARL8B (ADP ribosylation factor like GTPase 8B)
- TMEM201 (transmembrane protein 201)
- LOC695887
- NEFL (neurofilament light chain)
- KIF5B (kinesin family member 5B)
- IFT140 (intraflagellar transport 140)
- IFT70A (intraflagellar transport 70A)
- DCTN2 (dynactin subunit 2)
- PCM1 (pericentriolar material 1)
- DYNC2LI1 (dynein cytoplasmic 2 light intermediate chain 1)
- KIF2A (kinesin family member 2A)
- IFT46 (intraflagellar transport 46)
- HSBP1 (heat shock factor binding protein 1)
- BICDL2 (BICD family like cargo adaptor 2)
- BLOC1S6 (biogenesis of lysosomal organelles complex 1 subunit 6)
- KIFC2 (kinesin family member C2)
- SOD1 (superoxide dismutase 1)
- RHOT1 (ras homolog family member T1)
- IFT81 (intraflagellar transport 81)
- AP3S1 (adaptor related protein complex 3 subunit sigma 1)
- TRAK2 (trafficking kinesin protein 2)
- A0A1D5Q2R6
- SPAG17 (sperm associated antigen 17)
- TUBA4A (tubulin alpha 4a)
- FYCO1 (FYVE and coiled-coil domain autophagy adaptor 1)
- F6UKE7
- TTC21A (tetratricopeptide repeat domain 21A)
- KIF16B (kinesin family member 16B)
- AP3D1 (adaptor related protein complex 3 subunit delta 1)
- SYBU (syntabulin)
- PEX14 (peroxisomal biogenesis factor 14)
- IFT25 (intraflagellar transport 25)
- IFT56 (intraflagellar transport 56)
- IFT43 (intraflagellar transport 43)
- SNAPIN (SNAP associated protein)
- ARMCX2 (armadillo repeat containing X-linked 2)
- BICD1 (BICD cargo adaptor 1)
- KIF5C (kinesin family member 5C)
- HNRNPU (heterogeneous nuclear ribonucleoprotein U)
- RHOT2 (ras homolog family member T2)
- DYNLL1 (dynein light chain LC8-type 1)
- ACTR1A (actin related protein 1A)
- WDR19 (WD repeat domain 19)
- DYNC1H1 (dynein cytoplasmic 1 heavy chain 1)
- ARMCX1 (armadillo repeat containing X-linked 1)
- AP3B1 (adaptor related protein complex 3 subunit beta 1)
- CILK1 (ciliogenesis associated kinase 1)
- MGARP (mitochondria localized glutamic acid rich protein)
- TRIM46 (tripartite motif containing 46)
- MAP1A (microtubule associated protein 1A)
- ATG5 (autophagy related 5)
- WDR35 (WD repeat domain 35)
- RAB1A (RAB1A, member RAS oncogene family)
- F7FQT4
- ARHGAP21 (Rho GTPase activating protein 21)
- DYNC2I2 (dynein 2 intermediate chain 2)
- STAU2 (staufen double-stranded RNA binding protein 2)
- BLOC1S3 (biogenesis of lysosomal organelles complex 1 subunit 3)
- SPG11 (SPG11 vesicle trafficking associated, spatacsin)
- NDEL1 (nudE neurodevelopment protein 1 like 1)
- LCA5L (lebercilin LCA5 like)
- AP3M2 (adaptor related protein complex 3 subunit mu 2)
- TRAK1 (trafficking kinesin protein 1)
- HTT (huntingtin)
- SUN1 (Sad1 and UNC84 domain containing 1)
- ACTR10 (actin related protein 10)
- TMEM108 (transmembrane protein 108)
- DLG2 (discs large MAGUK scaffold protein 2)
- HDAC6 (histone deacetylase 6)
- IFT52 (intraflagellar transport 52)
- RAB21 (RAB21, member RAS oncogene family)
- RPGR (retinitis pigmentosa GTPase regulator)
- STAU1 (staufen double-stranded RNA binding protein 1)
- NETO1 (neuropilin and tolloid like 1)
- HIF1A (hypoxia inducible factor 1 subunit alpha)
- BORCS5 (BLOC-1 related complex subunit 5)
- DYNLT2B (dynein light chain Tctex-type 2B)
- KIF1C (kinesin family member 1C)
- IFT54 (intraflagellar transport 54)
- ARL8A (ADP ribosylation factor like GTPase 8A)
- AP3B2 (adaptor related protein complex 3 subunit beta 2)
- IFT122 (intraflagellar transport 122)
- IFT88 (intraflagellar transport 88)
- TTC21B (tetratricopeptide repeat domain 21B)
- CEP131 (centrosomal protein 131)
- HSPB1 (heat shock protein family B (small) member 1)
- DYNC2I1 (dynein 2 intermediate chain 1)
- CAMSAP3 (calmodulin regulated spectrin associated protein family member 3)
- KIF5A (kinesin family member 5A)
- AP3M1 (adaptor related protein complex 3 subunit mu 1)
- CLN3 (CLN3 lysosomal/endosomal transmembrane protein, battenin)
- ARMCX3 (armadillo repeat containing X-linked 3)
- GRK2 (G protein-coupled receptor kinase 2)
- BICD2 (BICD cargo adaptor 2)
